# lymphatic endothelial cell differentiation

Organism: Danio rerio
Source: ZFIN single-gene phenotypes, by affected structure or process
Aspect: biological process

The process in which a venous blood vessel endothelial cell acquires specialized features of a lymphatic vessel endothelial cell, a thin flattened cell that lines the inside surfaces of lymph vessels.

Genes whose perturbation gives this phenotype (1):
- prox1a (prospero homeobox 1a): (disrupted) WT + MO1-prox1a ZDB-PUB-100621-24

Identifier: GO:0060836
Parent terms: is a endothelial cell differentiation; part of lymph vessel development
